Organism: Mus musculus
Source: miEAA, TransmiR Transcription factors precursor

microRNAs (2):
- mmu-mir-1199
- mmu-mir-6236

microRNA set: Mbd1
